exploration behavior
Mus musculus, Gene Ontology annotations

The specific behavior of an organism in response to a novel environment or stimulus.

Identifier: GO:0035640
Synonyms: exploration behaviour; exploratory behavior; exploratory behaviour
Parent terms: is a behavior
Child terms with annotated genes: locomotory exploration behavior (24)
Aspect: biological process
Evidence codes: IDA direct assay; IEA electronic annotation; IGI genetic interaction; IMP mutant phenotype; ISO sequence orthology

Genes annotated directly (37):
- Abat (4-aminobutyrate aminotransferase): involved in, ISO; IEA
- Abcb1a (ATP-binding cassette, sub-family B member 1A): acts upstream of or within, IMP PMID:22545122
- Abcb1b (ATP-binding cassette, sub-family B member 1B): acts upstream of or within, IMP PMID:22545122
- Abcc1 (ATP-binding cassette, sub-family C member 1): acts upstream of or within, IMP PMID:22545122
- Abl2 (ABL proto-oncogene 2, non-receptor tyrosine kinase): acts upstream of or within, IGI with Itga3 PMID:23595732
- Abtb3 (ankyrin repeat and BTB domain containing 3): acts upstream of or within, IMP PMID:37261953
- Agtr2 (angiotensin II receptor, type 2): involved in, IMP PMID:7477267
- Atxn3 (ataxin 3): acts upstream of or within, IMP PMID:17764659
- Brinp1 (bone morphogenic protein/retinoic acid inducible neural specific 1): acts upstream of or within, IMP PMID:27042284
- Brinp3 (bone morphogenetic protein/retinoic acid inducible neural specific 3): acts upstream of or within, IMP PMID:27826231
- Chl1 (cell adhesion molecule L1-like): acts upstream of or within, IMP PMID:12391163
- Chrd (chordin): involved in, IMP PMID:17634368
- Chrna4 (cholinergic receptor, nicotinic, alpha polypeptide 4): acts upstream of or within, IMP PMID:10964949
- Comt (catechol-O-methyltransferase): acts upstream of or within, IMP PMID:17707921; IMP PMID:20618449
- Crhr1 (corticotropin releasing hormone receptor 1): acts upstream of or within, IMP PMID:29609111 | involved in, IEA
- Dcaf11 (DDB1 and CUL4 associated factor 11): acts upstream of or within, IMP PMID:38301772
- Gabrb3 (GABRB3, gamma-aminobutyric acid type A receptor subunit beta 3): acts upstream of or within, IMP PMID:17983671; IMP PMID:23436806
- Gip (gastric inhibitory polypeptide): acts upstream of or within, IDA PMID:16822587
- Hspa12a (heat shock protein family A (Hsp70) member 12A): acts upstream of or within, IMP PMID:37580315
- Htr1a (5-hydroxytryptamine (serotonin) receptor 1A): involved in, IMP PMID:9826725
- Itga3 (integrin alpha 3): acts upstream of or within, IGI with Abl2 PMID:23595732
- Jph3 (junctophilin 3): involved in, IMP PMID:16809425
- Kcnq2 (potassium voltage-gated channel, subfamily Q, member 2): acts upstream of or within, IMP PMID:31283873
- Kmt2a (lysine (K)-specific methyltransferase 2A): acts upstream of or within, IMP PMID:25834037
- Lmo3 (LIM domain only 3): acts upstream of or within, IMP PMID:29609111
- Lrrk2 (leucine-rich repeat kinase 2): involved in, IEA; ISO
- Lrrtm1 (leucine rich repeat transmembrane neuronal 1): acts upstream of or within, IMP PMID:23089646
- Minar2 (membrane integral NOTCH2 associated receptor 2): acts upstream of or within, IMP PMID:32954300
- Naglu (alpha-N-acetylglucosaminidase (Sanfilippo disease IIIB)): acts upstream of or within, IMP PMID:21635693
- Ndp (Norrie disease (pseudoglioma) (human)): acts upstream of or within, IMP PMID:30936556
- Nog (noggin): involved in, IMP PMID:17634368
- Ntsr2 (neurotensin receptor 2): involved in, ISO
- Ptpn5 (protein tyrosine phosphatase, non-receptor type 5): involved in, ISO
- Shank2 (SH3 and multiple ankyrin repeat domains 2): involved in, IMP PMID:22699620
- Shank3 (SH3 and multiple ankyrin repeat domains 3): involved in, IMP PMID:21558424
- Slc1a1 (solute carrier family 1 (neuronal/epithelial high affinity glutamate transporter, system Xag), member 1): involved in, IMP PMID:28886095
- Vps13a (vacuolar protein sorting 13A): acts upstream of or within, IMP PMID:26921443; IMP PMID:37714309

Further genes annotated to more specific terms (21):
Apoe Atp1a2 Bloc1s6 Crbn Crh Dlg4 Dpp4 Drd4 Fmr1 Gad1 Grn Lsamp Myg1 Nlgn2 Penk Prkce Slc4a10 Slc4a7 Tnr Tuba1a Ube3a
